Gene set: Ovarian Hyperstimulation Syndrome
Species: Homo sapiens
Database: Harmonizome dataset DisGeNET Gene-Disease Associations
Description: OMIM mapping confirmed by DO. [SN]. (Human Disease Ontology, DOID_5425)
Link: https://www.disgenet.org/browser/0/1/0/C0085083
Set type: disease
Association: gene-disease associations curated from genetic association studies
Measurement: genetic association by data aggregation from genome-wide association and other genetic association studies

Genes (62):
AGRP, AMH, AMHR2, ANGPT2, AREG, ARTN, BMP15, BRD2, CD44, CFTR, CGA, CGB3, CGB5, CGB8, CHST3, CISH, CLDN5, CRP, CXCL8, CYP11A1, CYP19A1, DRD2, EDN1, EGR1, ERBB2,
ESR2, F2, F5, FLT1, FLT4, FSHR, HP, IGF2, IL11, IL17A, IL18, IL2, IL23A, IL6, KDR, KISS1R, LEP, LHCGR, LPL, MCL1, MTHFR, NR1H3, OCLN, PGR, PLG,
PROC, PROK1, PTGS2, S1PR1, SERPINF1, SOCS1, STAR, THBS1, TNF, VEGFA, VWF, ZNF217
